# Refractory Childhood Acute Lymphoblastic Leukemia

Organism: Homo sapiens
Source: Harmonizome dataset DisGeNET Gene-Disease Associations
Set type: disease
Association: gene-disease associations curated from genetic association studies
Measurement: genetic association by data aggregation from genome-wide association and other genetic association studies

Genes (12):
- ARR3 (arrestin 3)
- CASR (calcium sensing receptor)
- CD19 (CD19 molecule)
- CD22 (CD22 molecule)
- CXADR (CXADR cell adhesion molecule)
- KMT2A (lysine methyltransferase 2A)
- KRT20 (keratin 20)
- MS4A1 (membrane spanning 4-domains A1)
- NR1I3 (nuclear receptor subfamily 1 group I member 3)
- PRKAR1A (protein kinase cAMP-dependent type I regulatory subunit alpha)
- SPG7 (SPG7 matrix AAA peptidase subunit, paraplegin)
- TRIM13 (tripartite motif containing 13)

Link: https://www.disgenet.org/browser/0/1/0/C4054085
